Organism: Mus musculus
Source: Enrichr library MGI Mammalian Phenotype 2017
Set type: genes associated with a phenotype

Genes (108):
Hmox1, Aldob, Tet2, Socs1, Sh3bp2, Il6ra, Inha, Rnf139, Timp3, Jund, Lig4, Sod1, Lat, Il2, Tnfrsf13b, Mc4r, Slc43a2, Ccr2, Tk1, Entpd5, Xcl1, F2rl1, Abcb4, Zfp36, Il4ra,
Serpinc1, Socs2, Proc, Nfkb1, Lrp6, Tnfsf10, Igfbp1, Fasl, Lgals3, Pzp2, Fcgr2b, Klrc1, Mat1a, Abcg2, Sirt3, Pex7, Nfe2l2, Ldlr, Bin3, Tlr4, Mefv, Acox1, Sirt7, Cys1, Lect2,
Akap12, C4a, Pecam1, Cbs, Plaur, Aire, Habp2, Plau, Rela, Ncoa5, Scara5, C3, Scp2, Foxp3, Nfkb2, CTSV, Il2rb, Agpat2, Tnfaip3, Slc19a3, Efs, Tnfrsf1a, Map3k14, Nckap1l, Mta2,
Lep, Il12rb2, Amfr, Dtx1, Faim, Tank, Gpr132, Relb, Uaca, Bcl6, Cebpa, E2f2, Man2a1, Lepr, Lta, Phyh, Gstz1, Mug1, Fah, Trp53, Golm1, Ppia, Glmp, Ptprc, Chd2,
Cd44, Mir122, Prkdc, Pip4k2c, Egr1, Nr1h4, Lyn, Pon3

Set: MP:0001860 liver inflammation
